PHENOLPHTHALEIN
Homo sapiens, Harmonizome dataset DGIdb Drug Targets 2026

A phenol that has formula C20H14O4. (Chemical Entities of Biological Interest Ontology, CHEBI_34914)

Link: https://dgidb.org/results?searchType=drug&searchTerms=PHENOLPHTHALEIN
Set type: drug
Association: protein-drug associations by data aggregation and curation
Measurement: association by data aggregation

Genes (8):
- GPR55 (G protein-coupled receptor 55)
- NR1H4 (nuclear receptor subfamily 1 group H member 4)
- RORC (RAR related orphan receptor C)
- NR3C1 (nuclear receptor subfamily 3 group C member 1)
- PPARG (peroxisome proliferator activated receptor gamma)
- ESR1 (estrogen receptor 1)
- KCNH2 (potassium voltage-gated channel subfamily H member 2)
- CYP3A4 (cytochrome P450 family 3 subfamily A member 4)
